Organism: Schizosaccharomyces pombe
Source: PomBase single-locus phenotype annotations

Genes whose perturbation gives this phenotype (1):
- rad1 (checkpoint clamp complex protein Rad1): rad1::ura4 (disruption, Not assayed or wild type, microscopy) PMID:9716408

Further genes annotated to more specific terms (13):
ctp1, rfc2, chk1, rfc3, xlf1, rad4, crb2, cdc25, rad3, spp1, set9, tel2, cdc2

Phenotype: abnormal mitotic G2 DNA damage checkpoint
A cell cycle checkpoint phenotype in which the mitotic G2 DNA damage checkpoint is abnormal. The mitotic G2 DNA damage checkpoint negatively regulates progression through the G2/M transition of the mitotic cell cycle in response to DNA damage. In a mutant, the checkpoint may fail to arrest or delay cell cycle progression under appropriate conditions, or the incidence or duration of arrest or delay may differ from wild type under any specified set of conditions.
Identifier: FYPO:0004373
Synonyms: abnormal G2 DNA damage checkpoint during mitotic cell cycle; abnormal mitotic cell cycle G2/M transition DNA damage checkpoint; abnormal mitotic G2 DNA damage checkpoint during vegetative growth
Parent terms: is a abnormal mitotic DNA damage checkpoint
Child terms with annotated genes: abolished mitotic G2 DNA damage checkpoint (7); decreased response to mitotic G2 DNA damage checkpoint signaling (5); delayed onset of mitotic G2 DNA damage checkpoint (1); decreased duration of mitotic G2 DNA damage checkpoint (1); increased duration of mitotic G2 DNA damage checkpoint during cellular response to ionizing radiation (1)
